Organism: Canis lupus familiaris
Source: Gene Ontology annotations
Aspect: biological process
Further genes annotated only to more specific terms: 891
Evidence codes: IBA biological aspect of ancestor; IEA electronic annotation

Genes annotated directly (1):
- CDKN2AIP (CDKN2A interacting protein): involved in, IBA; IEA

Genes annotated directly: involved in, IEA (21):
- LIMS1 (LIM zinc finger domain containing 1)
- PRKCA (protein kinase C alpha)
- ADAM17 (ADAM metallopeptidase domain 17)
- RNF220 (ring finger protein 220)
- GATA3 (GATA binding protein 3)
- ILK (integrin linked kinase)
- PRKCB (protein kinase C beta)
- CASP8 (caspase 8)
- LRRK1 (leucine rich repeat kinase 1)
- ADGRG1 (adhesion G protein-coupled receptor G1)
- TRIM41 (tripartite motif containing 41)
- AXL (AXL receptor tyrosine kinase)
- TEK (TEK receptor tyrosine kinase)
- DLG5 (discs large MAGUK scaffold protein 5)
- NOTCH2 (notch receptor 2)
- STK4 (serine/threonine kinase 4)
- STK3 (serine/threonine kinase 3)
- KDR (kinase insert domain receptor)
- SBNO1 (strawberry notch homolog 1)
- CD86 (CD86 molecule)
- SCUBE3 (signal peptide, CUB domain and EGF like domain containing 3)

GO term: positive regulation of signal transduction
Any process that activates or increases the frequency, rate or extent of signal transduction.
Identifier: GO:0009967
Synonyms: up regulation of signal transduction; up-regulation of signal transduction; upregulation of signal transduction
Parent terms: is a regulation of signal transduction; is a positive regulation of cell communication; is a positive regulation of signaling; is a positive regulation of response to stimulus
Regulates: positively regulates signal transduction
Child terms with annotated genes: positive regulation of cytokine-mediated signaling pathway (28); positive regulation of abscisic acid-activated signaling pathway (1); positive regulation of platelet-derived growth factor receptor signaling pathway (3); positive regulation of Wnt signaling pathway (77); positive regulation of vascular endothelial growth factor receptor signaling pathway (4); positive regulation of lipopolysaccharide-mediated signaling pathway (5); positive regulation of insulin-like growth factor receptor signaling pathway (1); positive regulation of fibroblast growth factor receptor signaling pathway (2); positive regulation of G protein-coupled receptor signaling pathway (20); positive regulation of Notch signaling pathway (22); positive regulation of smoothened signaling pathway (24); positive regulation of insulin receptor signaling pathway (10); positive regulation of antigen receptor-mediated signaling pathway (16); positive regulation of neurotrophin TRK receptor signaling pathway (1); positive regulation of Fc receptor mediated stimulatory signaling pathway (2); positive regulation of growth hormone receptor signaling pathway (1); positive regulation of pattern recognition receptor signaling pathway (54); positive regulation of transmembrane receptor protein serine/threonine kinase signaling pathway (53); positive regulation of glutamate receptor signaling pathway (6); positive regulation of vascular endothelial growth factor signaling pathway (5); positive regulation of ERBB signaling pathway (20); positive regulation of hepatocyte growth factor receptor signaling pathway (1); positive regulation of intracellular signal transduction (649); positive regulation of glucose mediated signaling pathway (1); positive regulation of receptor signaling pathway via STAT (26); positive regulation of excitatory postsynaptic potential (9); positive regulation of integrin-mediated signaling pathway (4); positive regulation of apoptotic signaling pathway (59); positive regulation of semaphorin-plexin signaling pathway (1)
